LIMD2 (Homo sapiens): relations recorded in MSigDB transcription factor motif sets

LIMD2 has its expression controlled by ELF1; ELF2; ELK1; ETS1; ETS2; GABPA; GABPB2; GTF3A; SMAD3; SP1; TFCP2; ZBTB14.